# Prrx2 (paired related homeobox 2)

Organism: Mus musculus
Source: DoRothEA, low-confidence levels D and E
Confidence scale: A (highest, curated) to E (lowest, predicted from motifs or co-expression)

Confidence E, positive mode of regulation (1408):
Loxl1, Scn8a, Kctd17, Tmem45a2, Fam20a, Cct8, Wfdc1, Cyp3a57, Agr3, Dpp4, Trpv2, Maoa, Praf2, Gpr176, Tubal3, Fzd2, Tmem39b, Cygb, Hmga1b, Trim31, Aloxe3, Gab1, Kdm4c, Efemp1, Il1r1,
Pdlim7, Lpar1, Hpcal1, Trdmt1, Kat14, Mpzl1, Plvap, Zfp655, Cyba, Ace2, Thy1, Htra4, Zfp280d, Yif1b, Klri1, Asgr1, Lmo2, Ier5l, Homer3, Pkm, Etv6, Rabac1, Qdpr, Elf4, Tspan11,
Kcnj13, Meiob, Tle3, Tnfrsf1a, Adamdec1, Pik3c2a, Tlnrd1, Tsg101, Hccs, Slc35g3, Tlr8, Fndc1, Elmo1, Actn1, Gsk3b, Slc35f4, Slc17a1, Esrrb, Psmb1, Gpr143, Uhmk1, Gfod1, Cep76, Clec4b1, Stx5a,
Col12a1, Kctd1, Batf3, Nucb1, Nsmf, Sting1, Scrg1, Col13a1, Tctn3, Dcaf8l, Ptma, Sycp2l, Eomes, Hmgn1, Lca5l, Tmem98, Tbc1d4, Slc7a7, Smad3, Cacnb3, Kif6, Lsm2, Olfm2, Cep350, Samd14,
Ly6e, Zfp558, Ifna2, Nfxl1, Dhrs7c, Cfap61, Plau, Casp14, Tgfb3, Dhtkd1, Frem1, Itgad, Pappa, Acsm1, Chd1, Clcf1, Ugdh, Pdzd2, Emp3, Ovch2, Jam3, Rpp21, Col14a1, Arhgap17, Rarres2,
Id3, Nedd9, Miga2, Camk2n1, Klre1, Dicer1, Capn5, Plk2, Clec3b, Meox1, Pitpnm3, Rere, Tubb3, Gabrg1, Vldlr, Inafm1, Lsp1, Ccnd2, Or2h1b, Yju2b, Tbcb, Mfsd12, Il2ra, Lrch4, Angptl2,
Plekha7, Cst9, Fibp, Lmcd1, Itpr2, Grm7, Neu1, Mmp2, Ednra, C1s1, Slfn1, Pth2, Map3k8, Mtap, Ilf3, Stat2, Ifitm1, Tafa5, Cngb3, Tmem11, Alkbh5, Atp8b2, Bace2, Lvrn, Mtpap,
Rcn3, Synpo, Sostdc1, Rapgef5, Pgf, Mad2l2, H1f6, Rtn4, Guf1, Dctn5, Ssxb1, Ext1, Pdlim4, Aldh6a1, Jarid2, Grk6, Or2h1, Abtb3, Adamts8, Adam28, Igf1, Usp48, Gng8, Mtif3, Hspa9,
Mpdz, Tmc6, Dazap1, Selenoo, Creb3l1, Ppp4r1, Ldah, Thbs2, Samd11, Septin5, Tekt3, Rex1bd, Sec24d, Nrl, Laptm4a, C1ra, Fgl1, Try5, Guk1, Adra2a, Psmb8, B9d2, Flt3, Cp, Gtf2h4,
Syndig1, Mapk8, Katnal2, Tnks, Ifitm6, Ltbr, Cdr2l, Chi3l1, Dact1, Sectm1a, Rgs16, Six2, Clec1a, Dcn, Inf2, Pxn, Rcl1, Runx1, Mrc2, Mbtps2, Klrk1, Ptgfrn, Chsy3, Slc35d1, Foxc2,
Emilin1, Inhba, Defb29, Clec14a, Lif, Ppfia2, Glipr2, Vim, Scarf2, Mdfi, Cldn11, Tead2, Vma22, Apol10a, Prr5, Gfpt2, Acsf3, Zfp644, Aldh1b1, Mysm1, Slco3a1, C1rb, Prpsap2, Ptk7, Fam174c,
Col6a2, Mall, Elp1, Lrrc2, Defb34, Rbms1, Elp4, Rsad2, Chp2, Itga5, Bdkrb2, Plac9, Glis2, C2, Aicda, Aqp5, Medag, Hdac7, Lrp1, Mthfd1l, Tmem18, Pitpnm1, Tmem176a, Pelo, Tgif1,
Arl16, Apol6, Svil, Kif5b, Cramp1, Zmynd11, Plppr2, Ch25h, Asb8, Try4, Gdf1, Bicc1, Fbln7, Med8, Rgma, Cd276, Sptlc2, Atosa, Rcc2, Ifi213, Uap1, Atp6v0a1, Pls3, Foxs1, Ghrl,
Epb41, H2-Q5, Tbx18, Psors1c2, Nxt2, Spred3, Ccdc171, Pde6b, Nmrk1, Pde4d, Rbm11, Plxdc2, Pum1, Khsrp, Meox2, Dnmt1, Hilpda, AK157302, Ccn5, Evc2, Ssxb13, Strap, Nab2, Mrtfa, Bcat1,
Wdr54, Wdr35, Pygl, Vwc2, Ptgir, Or1d2, Zfp213, Agpat4, Rai14, Acsl1, Reg3d, Eef1e1, Etfa, Col6a1, Dpp8, Ccl19, C1s2, Raly, Parp2, Drap1, Eno2, Capzb, Clec4a4, Tpo, Lrrc15,
Dact3, Cdk4, Rabepk, Slfn2, Pip5k1b, Rps6kb1, Vasn, Napg, Btbd3, Stx18, Ly6g5c, Nfib, Galnt15, Dram1, Mctp1, Apbb1, Gjd4, Or52w1, Flywch1, Ppm1j, Rab3il1, Usp9y, Igfbp6, Pdp2, Dctpp1,
Col5a1, Dbn1, Tekt5, Acap1, Aldoa, Sgms2, Hspa1a, Hmmr, Ifi208, Cadm3, Etl4, Anapc4, Apol11b, Mrfap1, Catip, Akap9, Basp1, Ngef, Mfap4, Gas7, Ift43, Tbc1d5, Tango2, Klf14, Tmem91,
Cldn2, Cyb5b, Cers1, Cfb, Itgb3, Cilp2, Kif13b, Nbl1, Htr7, Slfn3, Ssxb5, Or52a5, Hepacam, S100a10, Nek6, Tfap2a, C3, Or2j3, Adamts9, Rfx8, Nkain4, Gdi2, Cbarp, Pirb, Rgs3,
Syne1, Gas6, Meis3, Plppr4, Ccl21d, A4galt, Cyp1b1, Defb15, Crppa, Banf1, Has2, Lxn, Ccl21b, Itih5, Umod, Cntln, Sec31a, Prss3, Wdr25, Pcolce, H2bc14, Mtarc1, Cyp4f14, Prpf4b, Tomm7,
Vamp5, Tnfsf13b, Col28a1, Hgf, Plekho1, Hspb8, Cdc42ep5, Actb, Ecm1, Mmp14, Dyrk4, Aldh1a2, Mrpl14, Twist1, Tmem132e, Pheta2, Ephb2, Asmt, Specc1, Kdm5a, Npm2, Ahnak2, Grin2d, Hmx3, Myh9,
Crlf1, Ppp1r8, Cxxc5, Il13ra2, Fbxo25, Nfatc4, Kif18a, Id4, Nipa2, Tsga13, Rab34, Colq, Igfbp4, Trappc2, Hoxa9, Mrpl51, Slc35f2, Plcl2, Bcas3, Upf1, Pfdn4, Srm, Ascl3, Arpc1b, Serpinh1,
Bloc1s5, Dpysl3, Arl2, Nscme3l, Rsrp1, Tnfaip1, Rnf133, Ier3, Cyb5r3, H2-T13, Brca2, Rara, Slc51b, Cables1, Sh2d3c, Plaat3, Lrrc32, Igf2, Crispld1, Larp1, Procr, Apba2, Phf12, Prg4, Tpbg,
Npm3, Cbr3, Nt5c1b, Sncaip, Cdh11, Calcoco1, Rrm1, S1pr2, Relb, Lbh, Mmut, Plcz1, Pi4k2b, Sulf1, Slc24a5, Apln, Itgbl1, Ifna12, Ssxa1, Chpf, Vasp, Anxa11, Upf2, Sez6l2, Pcyt1b,
Eif4g3, Nkd2, Reg3g, Pnrc1, Col16a1, Tpm4, Pank1, Prdm10, Bnc2, Eml3, Capza3, St6galnac4, Selp, Pdpk1, Ms4a6b, Ak4, Nt5e, Mtus1, Mllt6, Enam, Etv1, Spocd1, Hoxd4, Hfe, Ncapg2,
Cdh12, Pcolce2, Ikbip, Ptprm, Trip6, Add1, Slc7a8, Slc35g2, Tas2r120, Tmem200a, Adam33, Eif4ebp2, Ptgfr, Mdga1, Kcnk15, Aoah, Pgp, Lilra5, Napb, Zdhhc13, Acin1, Piwil2, H3c15, AI661453, Tagln2,
Tax1bp1, Edn1, Ern2, Olfml2b, Il33, Loxl2, Fmod, Slfn4, Acan, Alk, Ackr3, S100a4, Nenf, Cmtm3, Dmd, Chmp7, Il4ra, G0s2, Or52l1, Szt2, Ifi27, Gpr68, Dsg1b, Pcm1, Cdrt4,
Rbm17, Fat4, Tm9sf1, Hivep3, Dpp6, Fam110a, Dexi, Mvp, Foxc1, Tnc, Allc, Pdx1, Arhgap12, Ak2, Muc15, Arsj, Nop56, Umad1, Cdc25b, Exoc3l2, Clec4b2, Snph, Sema7a, Aebp1, Mfhas1,
Kank1, Glis3, Magee1, Rftn1, Pld2, Mfap3l, Cdsn, Smg1, Uty, Haus7, BC031181, Trim68, Olfml1, Tnrc6c, Adcy3, Thpo, Hapln3, 1110065P20Rik, Fez1, Prss1, Arhgef2, Rictor, Ptpn13, Fndc11, Hdac1,
Tmsb10, Zbtb14, Brd9, Lin28a, Slco1b2, Best2, Pdia5, Abi3bp, Or11a4, Numbl, Nagpa, 2300002M23Rik, Tm4sf1, Rin1, Timp1, Evi5l, Cyp3a11, Tpd52, Lama4, Dhx35, Sox3, Cd200, Crip2, Frmpd3, Sbf2,
Cemip2, Syt14, Pcnx2, Apol9a, Col18a1, Mybpc1, Piezo1, Ubqlnl, Or56b34, Resf1, Sfxn3, Med15, Prr30, Col8a2, Oaf, Mrrf, Tmem45a, Nrip2, Ccdc85b, 1110004F10Rik, Tmem69, Zyx, Prkg1, Ptges, Chsy1,
Emx2, Ranbp6, Psmb9, Nphp4, Krtap11-1, Dbt, Smtnl2, Slc39a1, Cmtm7, Scnn1a, Gpsm1, Rnh1, Sri, Vcan, Dennd1c, Bgn, Zic5, Grap2, Cd70, Cpxm2, Thsd7a, Gpr158, Tnfaip2, Tmem161a, Spsb1,
Slc17a3, Fkbp5, Cplx1, Oscp1, Dsg1c, Adamts2, Osr1, Mycn, Tlr4, Col4a2, Shb, Notch3, Flnc, Brinp2, Rasl12, Rgs10, Erfe, Tnfaip6, Colec12, Otof, Pepd, Tgfbi, Reg3b, Sned1, Cers5,
Nog, Mcam, Lrrn4cl, U2af1, Slc17a2, Zfp382, Rrbp1, Traf3ip2, Loxl3, Dtd1, Ranbp9, Sfrp4, Adh1, Hormad2, Gcdh, Htr2a, Kazn, Tceanc, Gprc5a, Ncs1, Cyp3a41a, Krt17, Sephs1, Emp1, Vkorc1,
Ly6g6c, Pxdc1, Akt2, Ankrd28, Shcbp1, Pde4c, Rims1, Spon2, Chn2, Cdc42ep1, Or2h2b, Col1a2, Serpinf1, Phlda3, Lilra6, Mxra8, Tnp2, Rogdi, Or9q2, L3mbtl4, Tex26, Lrrc4b, Ryr1, Nsd2, Arhgap18,
Tgfb1i1, Calhm2, Clip2, Sod3, Prnp, Fshb, C1qtnf1, Sel1l2, Ptger2, Ifna9, Irx2, Mccc1, Metrnl, Stat6, Reg3a, 5730409E04Rik, Rrm2, Ext2, Cyp3a59, Lingo1, Ttc3, Clmp, Samhd1, Ifitm7, Bcl2l14,
Dnajc1, Stk35, Mapk8ip3, Limk2, Nrm, Mpped2, Fgf18, Pld6, Comp, Ift172, Hdhd2, Tgfb1, Sv2a, Serpini2, Emid1, Dcp1a, Scara5, Prrx1, Tal1, Hunk, Syap1, Ms4a6c, Nup98, Ano3, Tcp1,
Setd5, Cyp3a41b, Acot7, P3h3, Foxl1, Spred1, BC005537, Rfx3, Galnt12, Bltp1, Ifna5, App, Fzd10, Ca14, Caps2, Tnxb, Vps54, Cntnap1, Gmnn, Rhoc, Pfkp, Tpst1, Marchf3, Csn1s1, Lmbrd2,
Mrgprf, Vwa1, Ifitm2, Tnfrsf19, Smg6, Ifna14, Vps8, Has1, Wnk1, Cyp3a16, Stil, Kank2, Fndc4, Tnfsf9, Palm, Isg15, Ywhaq, Crmp1, Phyhip, Tesk2, Echdc3, Stom, Fbn1, Hrh1, Spata13,
Zfp65, Lbp, A2m, Ca12, Msl1, Pla2g4a, Msc, Cdhr1, Coq10b, Kxd1, Sec14l1, Cpt1c, Caprin2, Clec4a2, Gtf3c2, Znrf1, Aco2, Sphk1, Vps13a, Dkk2, Fbxl7, Marcks, Wbp1l, Pnpo, Krt80,
Adamtsl1, Rab3gap1, 5031439G07Rik, Prpf8, Ssxb9, Rin2, Vps39, Gip, Kirrel3, Or13a1, Clk3, Tnnc1, Slc25a37, Dhx15, Mib2, Nudt7, Lum, Brd4, Clec4a3, Trp53i11, Dlc1, Vgll4, Sh3gl1, Hrh2, Pik3c3,
Stk32b, Gramd1c, Adamts7, Gstk1, Slc25a19, Grcc10, Dele1, Snx9, Nnmt, Rasal3, Pafah1b1, Csf1, Nucb2, Gmds, Galnt16, Dnttip2, Erg, Hmga1, Cxcl16, Plod2, Malt1, Wnt2, Dand5, Usp1, Pla2g2a,
Fgd1, Suclg2, Vegfc, Apol10b, Pcdh15, Plaur, Fbln1, Slc4a7, Sox6, Mid1, Frmd4a, Tex15, Ifna16, Pamr1, Marveld1, Slpi, Lonrf1, Psma8, Igfbp7, Keap1, Cyp3a25, Boc, Ccl21c, Arsi, AW551984,
Thoc5, Prrg3, Cavin1, Ccl21a, S100a11, Ifnab, Chrnb1, Rexo2, Sfrp2, Shisa5, Fkbp10, Cyp4f40, Ltbp1, Ssxb2, Plcb1, Aldoart1, Fas, Six1, Foxp2, Or10c1, Adamts3, Nox4, Plekhg2, Trim47, Ecscr,
Mgp, Arid4b, Cyp4f15, Fam20c, Auts2, Pias4, Mfap2, Tspan13, Rassf1, Bnip3l, Msx1, Stat1, Hsd3b7, Stmn3, Vdr, Armcx1, Pex14, Xxylt1, Antxr1, Nrxn2, Otor, Cdk8, Arhgap24, Cfap65, Tvp23b,
Slc5a12, Klri2, Nkx2-2, Steap1, Arfgef3, Fcamr, P3h1, Dok5, Ccn2, Uqcrh, Smarca4, Asb11, Chrna7, Ambra1, Twist2, Cthrc1, Fam43b, Podnl1, Lox, Snapc2, Shisal1, Dnm1, Lurap1l, Stambp, Dab2,
Hsd11b1, Adgre5, Prss2, Fstl1, Plekha4, Pcsk2, Cma1, Lipg, H2-Eb2, Timp2, Sfrp1, Pml, Or52a5b, Fancf, Scara3, Lrrc23, Atp6v0a4, Tgm3, Apip, Lsm5, Ctsg, Eps8l2, Sulf2, Nrg1, Etfbkmt,
Rtn4rl2, Alkbh7, Mllt3, Tubb6, Cnrip1, Scn1b, Col1a1, Arhgap28, Sectm1b, Arid5a, Scimp, S100a6, Abca7, Emilin2, Fhod3, Ppp1r18, Arl4a, Lpar5, Rnf212b, Grem1, Ssbp4, Atp2b4, Aldoart2, Or13c3, Fgf20,
Fbxo6, Clec2m, Snx13, Vps13d, Cstdc2, Rbks, Wnt11, Clec4g, Plekho2, Golt1b, Acrbp, Or56b35, Sel1l3, Krt25, Lmna, Rock1, Herc4, Rps27a, Pdgfrb, Golm1, Rab36, S100a3, Adam12, Krt23, Lzts1,
Grpr, Zfp78, Clic1, Ms4a6d, Or2h2c, Cage1, Gpbp1, Plaa, Ssxb10, Msh6, Mycbp2, Ndufb6, Mcub, Fap, Zfp385a, Ckap4, Diras1, Cryl1, Rtbdn, Ifna6, Gabra4, Vwa3a, Tecta, Tbc1d10a, Ifna4,
Try10, Picalm, Defb22, Zfp280b, Arhgef18, Cyp3a13, Pi16, Glis1, Ssxb3, Tubgcp4, Nrgn, Mgrn1, Dtx1, Ncapd2, St3gal4, Ccl2, Anxa1, Crebrf, Pdgfa, Islr, Zeb2, Dkk3, Hic1, Prss22, Ankle2,
Trabd2b, Wrap73, Snrpn, Creb5, Col6a3, Ifna11, Psme3, Clstn3, Sema3f, Ntn1, Fscn1, Cd44, Dthd1, Or51b4, Elane, Vti1a, Nkapd1, Hdc, Eml6, Cfd, Dpt, Cd83, Csnk1g1, Kcna1, P4ha3,
Serpine2, Nxt1, Ada, 1810055G02Rik, Stim2, Ccdc3, C1ql1, Dlgap4, Apol11a, Rnf150, Fhl3, Litaf, Hspa1b, Dnah6, Rerg, Pthlh, Nup210, Tymp, Pkmyt1, Lef1, Scn4b, Tas2r136, Mcm9, Mageb4, Gask1a,
Adora1, Or10h28, Dzank1, Nav1, Usp35, Eva1b, Fes, Map1s, Afg3l2, Brsk1, Tmprss15, Nrsn2, Dcaf11, Dnaaf5, Ifitm3, Pdgfrl, Atp9b, Hspbap1, Dsg1a, Klrh1, Bcl3, Ifna15, Saa4, Isca1, Vav2,
Ogn, Fgd4, Tmem176b, Clasp1, Map2k2, Tmed3, Cd248, Map2k3, Pira2, Copa, H3c8, Tshz2, Slc39a8, Mettl17, Hipk3, Fgf7, Fkbp1a, Clec11a, Chodl, Cyp3a44, Or2l5, Sh3bgrl3, Xpnpep2, Ctxn1, Tbc1d20,
Fam43a, Aqp9, Fbln2, Ssxb8, Nr0b1, Myh3, Insc, Ace, Snd1, Chrd, Cpeb4, Dusp4, Tubb5, Rfx2, Ston2, Cln8, Calm1, Ifna7, Ptgis, Vwa5a, Trp53bp1, Atl3, Ubr3, S100a16, Cercam,
Ssc5d, Ifna1, Gap43, Slc38a1, Comt, Ssxb6, Tmem107, Steap2, Tmem256, Nudt5, Tiam1, Prmt8, Kl, Slc18a1, Eng, Gngt1, Ifi214, Tox2, Cnga3, Clec12a, Smc6, Bst1, Osbpl1a, Apol9b, Recql,
Mmp17, 1500009L16Rik, Ifna13, Nos3, Ramp3, Selenoi, Slc43a3, F10
